GO term: interleukin-13 receptor activity
Organism: Homo sapiens
Source: Gene Ontology annotations
Aspect: molecular function
Evidence codes: IDA direct assay
Combining with interleukin-13 and transmitting the signal from one side of the membrane to the other to initiate a change in cell activity.
Identifier: GO:0016515
Synonyms: IL-13 receptor activity; IL-13R
Parent terms: is a cytokine receptor activity

Genes annotated directly (2):
- IL13RA1: enables, IDA (part of interleukin-13-mediated signaling pathway; occurs in plasma membrane; directly positively regulates interleukin-13 receptor activity) PMID:9013879
- IL4R: enables, IDA (part of interleukin-13-mediated signaling pathway; occurs in plasma membrane; directly positively regulates protein tyrosine kinase activity) PMID:9013879

Complexes and other annotated entities (1):
- Interleukin-13 receptor-ligand alpha 1 complex: enables, IDA PMID:18243101
